GO term: diaminopimelate epimerase activity
Species: Dictyostelium discoideum
Database: Gene Ontology annotations
Description: Catalysis of the reaction: LL-2,6-diaminopimelate = meso-2,6-diaminopimelate.
Identifier: GO:0008837
Parent terms: is a amino-acid racemase activity
Aspect: molecular function
Evidence codes: IBA biological aspect of ancestor; IEA electronic annotation

Genes annotated directly: enables, IEA; IBA (4):
DDB_G0270030 DDB_G0270032 dafE DDB_G0289455
